Organism: Homo sapiens
Source: ChEA3 tissue library, brain
Content: genes co-expressed with the factor in samples of this tissue

Co-expressed genes (300):
TRBV29-1 TRBV29OR9-2 CTB-10G5.1 OR8G2P RP11-146E13.5 PRYP3 HCG4B ZNF816 MAP2K6 LYZL6 PCBP2P3 OR51B3P HSBP1 GOLGA2P2Y INHBC SNRPGP14 ACTR6 HSFY2 MORC1 POT1 ZNF123P SNX29P2 LRRC37A5P ITGA6 GJA6P
RP11-12A20.4 RP11-426L16.10 CYP2B6 AP000860.2 NOX1 AC025335.1 AC114812.9 RP11-144O23.8 MTND4P27 RP11-301A5.2 MTCO3P21 MTND3P23 ACER1 LAMTOR5 MTND4P15 MTND4LP7 OR56A5 FAM3B UBE2V2P3 RABEPKP1 NOSTRIN AKR1D1 RP11-1236K1.8 RP11-1195F20.7 AL365202.1
RP11-182J1.14 RP11-259P15.3 VDAC1P6 RP11-744K17.3 CCDC152 ELMOD3 NPY2R ADH1A LRRC10 RP11-235D19.4 RO60 RP11-347C12.12 RP11-342F21.1 CNOT9 TAS2R31 CFAP418 ACP6 TTC41P FAM234B FER1L5 RP11-355O1.7 RP11-66C24.1 ARID2 PAICSP4 MRPS18CP4
RP11-252A24.8 ARL17A RP11-508N22.11 RP5-966M1.7 CATSPER1 BMP2KL ACVR2B DDI1 C1orf167 CRX RPS4XP3 SLIT2 BAIAP2L2 CTTN LRRC74B ZNF284 C2orf68 QSER1 STK31 FAAHP1 PDE6A PTPN7 IQCF3 CABP4 TECRL
ZEB1 SPMIP5 CSNK1A1 EXD3 ANXA2 HELZ MORF4L1 TMPRSS12 CHRNA7 CSTL1 TTC21B MCTP2 ZNF83 NDC80 DNASE1L3 PGBD2 RP11-829H16.5 NUDT19 MUC17 ABCD1P5 SLFN12L RP11-374M1.9 GTF2IP7 PABPC1P7 GADL1
C18orf54 RP11-157L3.11 PABPC1P11 RPL23AP36 MUC21 PLPP5 SKIL AK4P6 RP11-622J9.1 AC109486.1 EIF2S2P5 PRRG4 EFCAB3 TRIM60P9Y TLK1 UGT2A1 DZANK1 TAS2R8 GGT6 PRC1 CHURC1-FNTB ZNF493 KNOP1P2 LINC02898 PKD1L2
IGFL4 IL1RAP ZCWPW2 AAR2 LRRC66 ZPBP2 RP11-93K22.1 NECAP1P2 AC073657.1 RP11-72I8.2 AC004893.10 KCNA7 SLC25A45 RP11-526A4.1 HSFY3P HAUS6 NR1H4 GDPD1 LSM12 ABCC6 CEP83 TRPV1 KDM5B PANO1 ABO
KCTD9P3 EFCAB6 ZNF570 ZNF479 IAH1 EXD1 STAM IKZF3 SUMO2P10 TOB1 SPPL2A CTD-3105H18.14 TOP3A PATE4 DPYSL2 LPAL2 ZNF519 ADRB3 WDR19 AF111168.1 DHX36 DCAF8L2 STMN1 EYS SNRPCP14
POTEC IYD CD96 ZNF101 PABPC1P8 TUBB8P8 OFD1P7Y FBXO48 RP11-425D10.1 MMS22L SLC46A2 RP11-232L2.1 RHOH TPTEP1 TMPRSS4 PCDHA4 HPSE MAP1B RP11-107F6.4 CPNE1 RP11-274B21.2 RP11-439E19.6 CDC14A TRMT10A DRC7
HYAL4 RP11-616K22.1 CUL5 CLLU1 REP15 RP4-635E18.9 TTC34 LYL1 ERVW-1 C1orf56 SAMD7 ADH4 TBC1D32 ACSM2B PCDHA9 GS1-124K5.2 CCDC60 AC131263.1 RP11-812E19.14 RP11-791G16.2 CTPS2 CFAP221 RGPD5 OCIAD2 SCAI
LRMDA AASDH PABPC1P12 CAB39P1 SLC22A9 PDILT EIF1AY RPL7P35 TRAF5 RP11-399N22.3 CELA3B TCF23 PPIP5K2 CTD-2503O16.1 GPBP1 KIR3DX1 ZNF286A CASP4 VSTM1 FAM169BP CEP162 PPP1R12A CHRM5 HCAR1 UIMC1
FBXO27 AKR1B15 CCNG1P1 PIWIL3 OR2L2 GALR1 MAPDA PDCL2 GNAI3 RP11-74M13.4 NANOG CTD-2554C21.2 GFI1B PDLIM1P1 RDH16 CASP14 IQCN OTOA SLC5A5 PKNOX1 IL1A DYNLT1 SLC7A5P2 SHPRH PGAM2

Transcription factor: HSFY1 (heat shock transcription factor Y-linked 1)
